Premature coronary artery atherosclerosis
Homo sapiens, DisGeNET, all sources

UMLS: C1867743
Class: Disease or Syndrome

Score 0.1 to 0.3 (12):
LDLR, APOB, APOE, ABCA1, LDLRAP1, LIPC, LMNA, SELP, ZMPSTE24, ABCG5, ABCG8, PCSK9

Score below 0.1, mostly text-mined (75):
- APOA1 (apolipoprotein A1)
- CAD (carbamoyl-phosphate synthetase 2, aspartate transcarbamylase, and dihydroorotase)
- LPA (lipoprotein(a))
- MTHFR (methylenetetrahydrofolate reductase)
- NOS3 (nitric oxide synthase 3)
- CETP (cholesteryl ester transfer protein)
- LPL (lipoprotein lipase)
- IL6 (interleukin 6)
- CCL2 (C-C motif chemokine ligand 2)
- SELE (selectin E)
- THBS1 (thrombospondin 1)
- AGTR2 (angiotensin II receptor type 2)
- APOC3 (apolipoprotein C3)
- ABCC6 (ATP binding cassette subfamily C member 6)
- CYBA (cytochrome b-245 alpha chain)
- CYP17A1 (cytochrome P450 family 17 subfamily A member 1)
- IL17A (interleukin 17A)
- MEF2A (myocyte enhancer factor 2A)
- LRP8 (LDL receptor related protein 8)
- PGR-AS1 (PGR antisense RNA 1)
- ADH1B (alcohol dehydrogenase 1B (class I), beta polypeptide)
- AGT (angiotensinogen)
- AGTR1 (angiotensin II receptor type 1)
- APOA2 (apolipoprotein A2)
- APOA4 (apolipoprotein A4)
- APOC4 (apolipoprotein C4)
- AR (androgen receptor)
- AZGP1 (alpha-2-glycoprotein 1, zinc-binding)
- CA2 (carbonic anhydrase 2)
- SLC25A20 (solute carrier family 25 member 20)
- CBS (cystathionine beta-synthase)
- SCARB1 (scavenger receptor class B member 1)
- CLU (clusterin)
- CRP (C-reactive protein)
- CYP19A1 (cytochrome P450 family 19 subfamily A member 1)
- ACE (angiotensin I converting enzyme)
- LPAR1 (lysophosphatidic acid receptor 1)
- ESR1 (estrogen receptor 1)
- F2 (coagulation factor II, thrombin)
- GPT (glutamic--pyruvic transaminase)
- HIF1A (hypoxia inducible factor 1 subunit alpha)
- IL10 (interleukin 10)
- IL18 (interleukin 18)
- INS (insulin)
- KCNQ1 (potassium voltage-gated channel subfamily Q member 1)
- LIPA (lipase A, lysosomal acid type)
- MMP9 (matrix metallopeptidase 9)
- PLA2G1B (phospholipase A2 group IB)
- PLA2G2A (phospholipase A2 group IIA)
- PLA2G5 (phospholipase A2 group V)
- PON1 (paraoxonase 1)
- REN (renin)
- SORT1 (sortilin 1)
- SHBG (sex hormone binding globulin)
- SLC3A1 (solute carrier family 3 member 1)
- THBS2 (thrombospondin 2)
- THBS4 (thrombospondin 4)
- TIMP1 (TIMP metallopeptidase inhibitor 1)
- UCP1 (uncoupling protein 1)
- UCP2 (uncoupling protein 2)
- UCP3 (uncoupling protein 3)
- HMGA2 (high mobility group AT-hook 2)
- HBHR (alpha-thalassemia/mental retardation syndrome, type 1)
- PLA2G6 (phospholipase A2 group VI)
- KL (klotho)
- IL24 (interleukin 24)
- IL17D (interleukin 17D)
- RETN (resistin)
- PNPLA3 (patatin like domain 3, 1-acylglycerol-3-phosphate O-acyltransferase)
- LPAL2 (lipoprotein(a) like 2 (pseudogene))
- IL33 (interleukin 33)
- APOA5 (apolipoprotein A5)
- PHACTR1 (phosphatase and actin regulator 1)
- IL27 (interleukin 27)
- SENCR (smooth muscle and endothelial cell enriched migration/differentiation-associated lncRNA)
